microRNA set: Arrhythmias cardiac
Species: Homo sapiens
Database: miEAA, MNDR precursor

microRNAs (416):
hsa-let-7b, hsa-let-7c, hsa-let-7d, hsa-let-7e, hsa-let-7g, hsa-let-7i, hsa-mir-1-1, hsa-mir-1-2, hsa-mir-100, hsa-mir-106a, hsa-mir-106b, hsa-mir-107, hsa-mir-10a, hsa-mir-10b, hsa-mir-1179, hsa-mir-1180, hsa-mir-1181, hsa-mir-1183, hsa-mir-1202, hsa-mir-1207, hsa-mir-122, hsa-mir-1224, hsa-mir-1227, hsa-mir-1228, hsa-mir-1229,
hsa-mir-1231, hsa-mir-1234, hsa-mir-1236, hsa-mir-1245a, hsa-mir-1245b, hsa-mir-1246, hsa-mir-1247, hsa-mir-1249, hsa-mir-1256, hsa-mir-1258, hsa-mir-125a, hsa-mir-126, hsa-mir-1260a, hsa-mir-1266, hsa-mir-127, hsa-mir-1271, hsa-mir-1273c, hsa-mir-1275, hsa-mir-1286, hsa-mir-1287, hsa-mir-1290, hsa-mir-1293, hsa-mir-1296, hsa-mir-1297, hsa-mir-1299,
hsa-mir-1301, hsa-mir-1303, hsa-mir-1305, hsa-mir-130a, hsa-mir-130b, hsa-mir-132, hsa-mir-1322, hsa-mir-1323, hsa-mir-133a-1, hsa-mir-133a-2, hsa-mir-134, hsa-mir-135b, hsa-mir-136, hsa-mir-139, hsa-mir-140, hsa-mir-141, hsa-mir-142, hsa-mir-143, hsa-mir-144, hsa-mir-145, hsa-mir-1469, hsa-mir-146a, hsa-mir-146b, hsa-mir-1471, hsa-mir-147a,
hsa-mir-147b, hsa-mir-148a, hsa-mir-148b, hsa-mir-149, hsa-mir-150, hsa-mir-151a, hsa-mir-151b, hsa-mir-152, hsa-mir-154, hsa-mir-155, hsa-mir-15a, hsa-mir-15b, hsa-mir-17, hsa-mir-181c, hsa-mir-181d, hsa-mir-182, hsa-mir-1827, hsa-mir-183, hsa-mir-184, hsa-mir-185, hsa-mir-186, hsa-mir-187, hsa-mir-188, hsa-mir-18a, hsa-mir-18b,
hsa-mir-1909, hsa-mir-190a, hsa-mir-190b, hsa-mir-191, hsa-mir-1915, hsa-mir-192, hsa-mir-193a, hsa-mir-193b, hsa-mir-195, hsa-mir-196b, hsa-mir-197, hsa-mir-198, hsa-mir-199b, hsa-mir-19a, hsa-mir-200a, hsa-mir-200b, hsa-mir-200c, hsa-mir-202, hsa-mir-204, hsa-mir-205, hsa-mir-208a, hsa-mir-208b, hsa-mir-20a, hsa-mir-20b, hsa-mir-21,
hsa-mir-210, hsa-mir-211, hsa-mir-2110, hsa-mir-212, hsa-mir-214, hsa-mir-215, hsa-mir-216a, hsa-mir-216b, hsa-mir-217, hsa-mir-22, hsa-mir-221, hsa-mir-222, hsa-mir-223, hsa-mir-224, hsa-mir-2355, hsa-mir-23a, hsa-mir-23b, hsa-mir-25, hsa-mir-26b, hsa-mir-27a, hsa-mir-27b, hsa-mir-28, hsa-mir-2861, hsa-mir-296, hsa-mir-297,
hsa-mir-298, hsa-mir-299, hsa-mir-29a, hsa-mir-29c, hsa-mir-300, hsa-mir-301a, hsa-mir-301b, hsa-mir-302a, hsa-mir-302b, hsa-mir-302c, hsa-mir-302d, hsa-mir-302e, hsa-mir-302f, hsa-mir-30a, hsa-mir-30b, hsa-mir-30d, hsa-mir-30e, hsa-mir-31, hsa-mir-3148, hsa-mir-3151, hsa-mir-3163, hsa-mir-3186, hsa-mir-3196, hsa-mir-32, hsa-mir-320a,
hsa-mir-320e, hsa-mir-323a, hsa-mir-323b, hsa-mir-324, hsa-mir-325, hsa-mir-326, hsa-mir-328, hsa-mir-330, hsa-mir-331, hsa-mir-335, hsa-mir-337, hsa-mir-338, hsa-mir-339, hsa-mir-33a, hsa-mir-33b, hsa-mir-340, hsa-mir-342, hsa-mir-345, hsa-mir-346, hsa-mir-34a, hsa-mir-34b, hsa-mir-34c, hsa-mir-361, hsa-mir-362, hsa-mir-363,
hsa-mir-365a, hsa-mir-365b, hsa-mir-367, hsa-mir-369, hsa-mir-370, hsa-mir-371a, hsa-mir-372, hsa-mir-373, hsa-mir-374a, hsa-mir-374b, hsa-mir-375, hsa-mir-376b, hsa-mir-376c, hsa-mir-377, hsa-mir-378a, hsa-mir-378b, hsa-mir-378c, hsa-mir-378e, hsa-mir-378f, hsa-mir-378g, hsa-mir-378h, hsa-mir-378i, hsa-mir-379, hsa-mir-381, hsa-mir-382,
hsa-mir-383, hsa-mir-384, hsa-mir-3940, hsa-mir-409, hsa-mir-410, hsa-mir-411, hsa-mir-421, hsa-mir-422a, hsa-mir-423, hsa-mir-424, hsa-mir-425, hsa-mir-4257, hsa-mir-429, hsa-mir-4306, hsa-mir-431, hsa-mir-432, hsa-mir-433, hsa-mir-448, hsa-mir-449a, hsa-mir-449b, hsa-mir-449c, hsa-mir-450b, hsa-mir-451a, hsa-mir-451b, hsa-mir-452,
hsa-mir-454, hsa-mir-455, hsa-mir-483, hsa-mir-484, hsa-mir-485, hsa-mir-487a, hsa-mir-487b, hsa-mir-488, hsa-mir-489, hsa-mir-490, hsa-mir-491, hsa-mir-492, hsa-mir-493, hsa-mir-494, hsa-mir-495, hsa-mir-497, hsa-mir-498, hsa-mir-499a, hsa-mir-499b, hsa-mir-500a, hsa-mir-500b, hsa-mir-501, hsa-mir-502, hsa-mir-503, hsa-mir-504,
hsa-mir-505, hsa-mir-506, hsa-mir-507, hsa-mir-508, hsa-mir-510, hsa-mir-511, hsa-mir-513b, hsa-mir-513c, hsa-mir-517a, hsa-mir-517c, hsa-mir-518b, hsa-mir-518c, hsa-mir-518e, hsa-mir-518f, hsa-mir-519b, hsa-mir-519c, hsa-mir-519d, hsa-mir-519e, hsa-mir-520a, hsa-mir-520b, hsa-mir-520c, hsa-mir-520d, hsa-mir-520e, hsa-mir-520f, hsa-mir-520g,
hsa-mir-520h, hsa-mir-522, hsa-mir-523, hsa-mir-524, hsa-mir-525, hsa-mir-526b, hsa-mir-527, hsa-mir-532, hsa-mir-539, hsa-mir-542, hsa-mir-544a, hsa-mir-544b, hsa-mir-545, hsa-mir-548b, hsa-mir-548c, hsa-mir-551a, hsa-mir-552, hsa-mir-557, hsa-mir-561, hsa-mir-564, hsa-mir-567, hsa-mir-569, hsa-mir-570, hsa-mir-571, hsa-mir-572,
hsa-mir-574, hsa-mir-575, hsa-mir-577, hsa-mir-582, hsa-mir-583, hsa-mir-584, hsa-mir-589, hsa-mir-590, hsa-mir-591, hsa-mir-592, hsa-mir-593, hsa-mir-595, hsa-mir-596, hsa-mir-598, hsa-mir-599, hsa-mir-600, hsa-mir-601, hsa-mir-602, hsa-mir-603, hsa-mir-605, hsa-mir-608, hsa-mir-610, hsa-mir-611, hsa-mir-612, hsa-mir-614,
hsa-mir-615, hsa-mir-616, hsa-mir-617, hsa-mir-619, hsa-mir-621, hsa-mir-622, hsa-mir-624, hsa-mir-625, hsa-mir-627, hsa-mir-628, hsa-mir-629, hsa-mir-630, hsa-mir-632, hsa-mir-633, hsa-mir-635, hsa-mir-636, hsa-mir-637, hsa-mir-638, hsa-mir-640, hsa-mir-641, hsa-mir-642a, hsa-mir-642b, hsa-mir-646, hsa-mir-647, hsa-mir-648,
hsa-mir-650, hsa-mir-652, hsa-mir-654, hsa-mir-655, hsa-mir-657, hsa-mir-658, hsa-mir-659, hsa-mir-660, hsa-mir-661, hsa-mir-662, hsa-mir-663a, hsa-mir-663b, hsa-mir-668, hsa-mir-671, hsa-mir-675, hsa-mir-708, hsa-mir-711, hsa-mir-718, hsa-mir-744, hsa-mir-758, hsa-mir-760, hsa-mir-765, hsa-mir-766, hsa-mir-767, hsa-mir-769,
hsa-mir-873, hsa-mir-874, hsa-mir-885, hsa-mir-922, hsa-mir-92b, hsa-mir-93, hsa-mir-933, hsa-mir-935, hsa-mir-938, hsa-mir-942, hsa-mir-944, hsa-mir-95, hsa-mir-96, hsa-mir-98, hsa-mir-99a, hsa-mir-99b
